ZNF587 (Homo sapiens): relations recorded in curated interaction databases

ZNF587 interacts with ADAMTSL4 (IntAct/BioGRID) [PMID 25416956]; AQP6 (IntAct/BioGRID) [PMID 32296183]; ASB15 (IntAct/BioGRID) [PMID 32296183]; ASB6 (IntAct/BioGRID) [PMID 32296183]; AXIN2 (IntAct/BioGRID) [PMID 32296183]; BEGAIN (IntAct/BioGRID) [PMID 32296183]; C17orf50 (IntAct/BioGRID) [PMID 32296183]; CARD10 (IntAct/BioGRID) [PMID 32296183]; CARD9 (IntAct/BioGRID) [PMID 25416956, 32296183]; CCDC125 (IntAct/BioGRID) [PMID 32296183]; CCDC136 (IntAct/BioGRID) [PMID 25416956]; CCDC85B (IntAct/BioGRID) [PMID 32296183]; CDC37 (IntAct) [PMID 22939624]; CEP44 (IntAct/BioGRID) [PMID 25416956, 32296183]; CEP70 (IntAct/BioGRID) [PMID 25416956, 32296183]; CHRDL2 (IntAct/BioGRID) [PMID 32296183]; CSRNP1 (IntAct/BioGRID) [PMID 25416956]; CYSRT1 (IntAct/BioGRID) [PMID 32296183]; DEF8 (IntAct/BioGRID) [PMID 32296183]; DHX57 (IntAct/BioGRID) [PMID 32296183]; EFEMP2 (IntAct/BioGRID) [PMID 32296183]; FCHSD2 (IntAct/BioGRID) [PMID 32296183]; FHL3 (IntAct/BioGRID) [PMID 32296183]; FHL5 (IntAct/BioGRID) [PMID 32296183]; FSD2 (IntAct/BioGRID) [PMID 25416956, 32296183].
ZNF587 interacts with FST (IntAct/BioGRID) [PMID 32296183]; GOLGA2 (IntAct/BioGRID) [PMID 25416956]; GOLGA6L9 (IntAct/BioGRID) [PMID 32296183]; GOPC (IntAct/BioGRID) [PMID 25416956]; GSC2 (IntAct/BioGRID) [PMID 32296183]; HMBOX1 (IntAct/BioGRID) [PMID 25416956]; HNRNPL (BioGRID) [PMID 28611215]; HOOK2 (IntAct/BioGRID) [PMID 32296183]; HOXA1 (IntAct/BioGRID) [PMID 32296183]; HSF2BP (IntAct/BioGRID) [PMID 32296183]; IGFBP6 (IntAct/BioGRID) [PMID 32296183]; IKBKG (IntAct/BioGRID) [PMID 32296183]; IKZF1 (IntAct/BioGRID) [PMID 30886144, 32296183]; IKZF3 (IntAct/BioGRID) [PMID 32296183]; INSC (IntAct/BioGRID) [PMID 32296183]; ISY1 (IntAct/BioGRID) [PMID 32296183]; KATNBL1 (IntAct/BioGRID) [PMID 32296183]; KCTD7 (IntAct/BioGRID) [PMID 32296183]; KPRP (IntAct/BioGRID) [PMID 32296183]; KRT31 (IntAct/BioGRID) [PMID 32296183]; KRT38 (IntAct/BioGRID) [PMID 25416956]; KRT40 (IntAct/BioGRID) [PMID 25416956, 32296183]; KRTAP1-1 (IntAct/BioGRID) [PMID 32296183]; KRTAP1-3 (IntAct/BioGRID) [PMID 32296183]; KRTAP10-1 (BioGRID) [PMID 25416956].
ZNF587 interacts with KRTAP10-10 (IntAct/BioGRID) [PMID 32296183]; KRTAP10-11 (IntAct/BioGRID) [PMID 32296183]; KRTAP10-3 (BioGRID) [PMID 25416956]; KRTAP10-5 (IntAct/BioGRID) [PMID 25416956, 32296183]; KRTAP10-7 (IntAct/BioGRID) [PMID 25416956, 32296183]; KRTAP10-8 (IntAct/BioGRID) [PMID 25416956, 32296183]; KRTAP10-9 (IntAct/BioGRID) [PMID 25416956, 32296183]; KRTAP12-2 (IntAct/BioGRID) [PMID 32296183]; KRTAP12-3 (IntAct/BioGRID) [PMID 32296183]; KRTAP2-3 (IntAct/BioGRID) [PMID 25416956, 32296183]; KRTAP2-4 (IntAct/BioGRID) [PMID 25416956, 32296183]; KRTAP5-7 (IntAct/BioGRID) [PMID 32296183]; KRTAP5-9 (IntAct/BioGRID) [PMID 25416956, 32296183]; LDOC1 (IntAct/BioGRID) [PMID 32296183]; LHX3 (IntAct/BioGRID) [PMID 32296183]; LIMS1 (IntAct/BioGRID) [PMID 32296183]; LMO3 (IntAct/BioGRID) [PMID 32296183]; LRP2BP (IntAct/BioGRID) [PMID 32296183]; LZTS1 (IntAct/BioGRID) [PMID 32296183]; MCCD1 (IntAct/BioGRID) [PMID 32296183]; MDFI (IntAct/BioGRID) [PMID 25416956, 32296183]; MEOX2 (IntAct/BioGRID) [PMID 25416956, 32296183]; MID2 (IntAct/BioGRID) [PMID 25416956, 32296183]; MKRN3 (IntAct/BioGRID) [PMID 32296183]; MTUS2 (IntAct/BioGRID) [PMID 25416956, 32296183].
ZNF587 interacts with MYF5 (IntAct/BioGRID) [PMID 32296183]; NBPF19 (BioGRID) [PMID 32296183]; NDUFB7 (IntAct/BioGRID) [PMID 32296183]; NEK6 (IntAct/BioGRID) [PMID 32296183]; NKAPL (IntAct/BioGRID) [PMID 32296183]; NOTCH2NLA (IntAct/BioGRID) [PMID 25416956, 32296183]; NOTCH2NLC (IntAct) [PMID 32296183]; NR1D2 (IntAct/BioGRID) [PMID 32296183]; PBX2 (IntAct/BioGRID) [PMID 32296183]; PDE4DIP (IntAct/BioGRID) [PMID 32296183]; PLSCR1 (IntAct/BioGRID) [PMID 25416956]; PNMA2 (IntAct/BioGRID) [PMID 25416956, 32296183]; PPARA (BioGRID) [PMID 32296183]; PRDM14 (IntAct/BioGRID) [PMID 32296183]; PRICKLE4 (BioGRID) [PMID 32296183]; PRPF31 (IntAct/BioGRID) [PMID 25416956, 25910212]; RORB (IntAct/BioGRID) [PMID 32296183]; RUNDC3A (IntAct/BioGRID) [PMID 25416956, 32296183]; SMAD9 (HPRD) [PMID 15231748]; SMYD5 (IntAct/BioGRID) [PMID 32296183]; SOX13 (IntAct/BioGRID) [PMID 32296183]; SPRED1 (IntAct/BioGRID) [PMID 32296183]; SPRY2 (IntAct/BioGRID) [PMID 25416956]; SPRY3 (IntAct/BioGRID) [PMID 32296183]; SSX2IP (IntAct/BioGRID) [PMID 25416956].
ZNF587 interacts with STX11 (IntAct/BioGRID) [PMID 25416956, 32296183]; TBC1D26 (BioGRID) [PMID 32296183]; TCF4 (IntAct/BioGRID) [PMID 25416956, 32296183]; TENM4 (IntAct/BioGRID) [PMID 32296183]; TFIP11 (IntAct/BioGRID) [PMID 30886144, 32296183]; TMCC2 (IntAct/BioGRID) [PMID 25416956]; TNS2 (IntAct/BioGRID) [PMID 25416956, 32296183]; TRAF1 (IntAct/BioGRID) [PMID 25416956, 32296183]; TRAF2 (IntAct) [PMID 30886144]; TRIB3 (IntAct/BioGRID) [PMID 32296183]; TRIM23 (IntAct/BioGRID) [PMID 32296183]; TRIM27 (IntAct/BioGRID) [PMID 32296183]; TRIM36 (IntAct/BioGRID) [PMID 25416956]; TRIM37 (IntAct/BioGRID) [PMID 32296183]; TRIM41 (IntAct/BioGRID) [PMID 25416956, 32296183]; TRIM54 (IntAct/BioGRID) [PMID 25416956, 32296183]; TSC1 (IntAct/BioGRID) [PMID 32296183]; TSGA10 (IntAct/BioGRID) [PMID 25416956]; TXK (IntAct/BioGRID) [PMID 32296183]; UBE2O (BioGRID) [PMID 34921745]; VPS52 (IntAct/BioGRID) [PMID 32296183]; VWC2 (IntAct/BioGRID) [PMID 32296183]; YTHDC1 (BioGRID) [PMID 34048709]; ZBTB43 (IntAct/BioGRID) [PMID 32296183]; ZBTB8A (IntAct/BioGRID) [PMID 25416956, 32296183].
ZNF587 interacts with ZGPAT (IntAct/BioGRID) [PMID 32296183]; ZIM2 (IntAct/BioGRID) [PMID 32296183]; ZKSCAN8 (IntAct/BioGRID) [PMID 32296183]; ZNF250 (IntAct) [PMID 30886144]; ZNF286A (IntAct/BioGRID) [PMID 32296183]; ZNF330 (IntAct/BioGRID) [PMID 32296183]; ZNF417 (IntAct/BioGRID) [PMID 25416956]; ZNF547 (IntAct/BioGRID) [PMID 32296183]; ZNF774 (IntAct/BioGRID) [PMID 32296183]; ZNF829 (IntAct/BioGRID) [PMID 32296183]; ZNF837 (IntAct/BioGRID) [PMID 32296183]; ZRANB1 (IntAct/BioGRID) [PMID 32296183].